# (-)-menthol dehydrogenase activity

Organism: Arabidopsis thaliana
Source: Gene Ontology annotations
Aspect: molecular function
Evidence codes: IDA direct assay

Catalysis of the reaction: (-)-menthol + NADP+ = (2S,5R)-menthone + H+ + NADPH.

Genes annotated directly (1):
- SDR1 (NAD(P)-binding Rossmann-fold superfamily protein): enables, IDA PMID:18599651

Identifier: GO:0047504
Parent terms: is a oxidoreductase activity, acting on the CH-OH group of donors, NAD or NADP as acceptor
